# GOBP_REGULATION_OF_BILE_ACID_BIOSYNTHETIC_PROCESS

Organism: Mus musculus
Source: MSigDB 2026.2.Mm, GO biological process

regulation of bile acid biosynthetic process

Members (13):
Ces1a, Ces1e, Ces1f, Ces1g, Cyp7a1, Fgf15, Fgfr4, Malrd1, Nr1d1, Prox1, Sirt1, Star, Stard4

Exact source: GO:0070857
